microglial cell activation
Homo sapiens, Harmonizome dataset GO Biological Process Annotations 2023

The change in morphology and behavior of a microglial cell resulting from exposure to a cytokine, chemokine, cellular ligand, or soluble factor. (Gene Ontology, GO_0001774)

Link: http://amigo.geneontology.org/amigo/term/GO_0001774
Set type: biological process
Association: gene-biological process associations from curated gene annotations
Measurement: association by literature curation

Genes (21):
AGER, AIF1, APP, AZU1, C1QA, C5AR1, CLU, CX3CL1, CX3CR1, GRN, IFNG, IFNGR1, IL4, ITGAM, ITGB2, JAK2, MAPT, SNCA, TNF, TREM2, TYROBP
